Organism: Homo sapiens
Source: Harmonizome dataset TISSUES Text-mining Tissue Protein Expression Evidence Scores
Set type: tissue
Association: protein-tissue associations from automated text-mining of biomedical literature
Measurement: association by text-mining

Genes (637):
TH, DRD2, PENK, PDYN, FOS, CHAT, ACHE, OPRM1, NTS, TAC1, PPP1R1B, CALB1, DRD3, CNR1, DAD1, PVALB, CCK, GAD2, FOSB, NPY, MAOB, GRM5, NPS, SLC6A4, HTT,
SLC18A2, TPH1, BDNF, DDC, SST, HTR1A, ADCY5, GRIA1, GRM2, GRIN2B, CREB1, MAOA, SLC6A3, SMUG1, DRD1, NGF, ADORA2A, ADCY2, PSENEN, DRD4, CALB2, SLC17A6, GRM1, GAD1, CA4,
COMT, GRIN2A, ADCY1, CRH, CHRNA4, GDNF, TACR1, ARPP19, RBFOX3, ADCY4, ADCY3, ADCY7, GYPE, PITX3, ADCY8, VPS13A, GFAP, POMC, PORCN, ADCY9, CCKBR, BCHE, HOMER1, MME, HTR2C,
SLC17A7, ADCY10, GCH1, ACE, RASGRF2, TRH, CALM2, CALM3, CALM1, DST, CDK5, PNOC, FAAH, ADCY6, LSAMP, ABAT, EGR1, MARCHF7, PDE10A, CCKAR, SYP, ASPNAT, DBH, SOD2, CPB2,
GRIN2C, OPRK1, TXNL4B, JUN, SDF4, GRIN2D, ANKRD2, ARPP21, DGKB, GABBR1, GRIA4, XK, GPX1, PTK7, SLC6A2, CAMK2G, HTR1D, HRH3, TAF1, MECP2, HCRT, ADORA1, BTBD10, PER2, SLC6A1,
OPRL1, HOMER2, MAP2, SYN1, HTR3A, TRIM37, SLC18A3, GAL, ADRA2A, OXTR, RGS4, PDE7B, DGKI, SLC1A2, GRIN1, GRM4, GPX4, CALY, GRIK1, GLB1, GPX5, TECTA, GRM7, CDC5L, NGFR,
ADRA2B, GLUL, IGLV2-11, SCG2, DAGLB, CALCA, SLC19A3, ANKK1, GLS2, ENO2, ARRB1, PTBP1, FGF2, AGA, MCHR1, BCS1L, NAA10, CDH7, FAHD1, NOL3, SLC17A8, PYY, GDF5, GALR1, ALB,
NTF3, RPS6KA5, GPR52, DNTT, CP, CA1, CDH19, GLS, WFS1, NACC1, CLOCK, SNCA, MIR9-1HG, L2HGDH, ADRA2C, TMTC1, ATXN3, MGAM, GPR21, ZACN, MARCKS, NT5C, SYT4, RGS9, FOXP1,
CORT, TAP1, GPR82, VIP, EHHADH, FTH1, CASP3, SSTR1, MAPT, HPCA, MFGE8, MICAL3, RGS12, NES, NRGN, COX5A, FTL, INS, HTR1F, ADAT3, FOXP2, DAGLA, ANPEP, KCNIP1, NDUFB11,
STK38, DECR1, AADAT, MAPK3, RELN, GPR63, CCNI, AVP, NTF4, ADGRL3, TSPOAP1, H3-7, NPAS2, PBX3, H3-3A, H3-3B, ZMYND19, TACR3, CA13, LRRK2, ATP1A3, SPA17, TOR1A, ZBTB35, KCNC4,
HDAC2, FAN1, SPOCK1, GPR101, NFKBIZ, MAPK8IP3, GABRG1, MTR, SSTR2, GRP, TAF1L, NKX2-1, IAPP, TAC4, NAPEPLD, LAP3, AQP4, MAP1B, GUCY2C, NPR1, AKT1, PRNP, STRN, FBXW11, TSPO,
NR3C1, MAZ, ARRB2, QPRT, STRN4, EMX1, SLC35B4, CDH4, PDE1B, MIA2, NDUFAF2, DLST, MEIS2, PAGE5, HYI, EXOC6B, PNMT, DNAH8, HTN3, APOE, DARS1, HAAO, PPP1CA, RAB26, ZNF503,
SLITRK5, IL31RA, SYT7, CRHR1, KCNC1, LHX8, CPLX1, GIPC3, EDN3, SLC1A3, NT5E, GPR79P, CAMK2B, TNC, ANKS1B, TFIP11, HSPA5, APEH, PRMT8, SP6, CA3, PDHA1, SLC35D3, MBP, PPP2CA,
EN1, KYAT1, MC4R, LEP, SLC8B1, JPH3, LMO1, PREP, ATRN, DGKA, KCNC2, NTSR1, GNPTG, NMS, CA14, VPS72, NNMT, SCRT1, KCNK4, KEL, SPOCK3, EDN1, GAP43, EGR3, SP9,
SSTR3, CAT, MPZL1, SLC3A1, EIF2AK3, DGKG, PRL, PPP1R7, SUCLA2, GPR55, CHRM2, GABRB2, GCDH, EIF4A3, GRM8, PINK1, SLC6A17, CBLN1, GPR88, OXT, HINT1, ISL1, GPR78, RASGRF1, RNF17,
RGS2, NR4A1, HDC, PRG4, PDE1A, G6PD, TRPM2, SPOCK2, NGEF, PPP1CC, PANK2, CBLN3, PDE7A, CTSD, LOC102724852, ADPRH, SLC8A2, NDUFS1, TAC3, PAH, AR, PDE8B, MAGOH, GPR139, ESR1,
CBLN4, FRAT2, NDUFV2, SLC29A1, XRCC6, PPP4C, HTR1B, AVPR1B, HERC5, DCX, TADA3, PDE4A, ALG1, EDA, SNTB2, SPMIP8, MAGOHB, NCS1, ESR2, HTR7, NLGN3, IREB2, PPP1R9B, NR4A2, KCNA1,
NTN1, OXR1, REXO2, EPHA7, CXXC1, ACER3, STX8, NR4A3, RGS7BP, SOX1, HCCAT5, CNOT2, NEFL, GRIA3, SLC2A3, DLAT, LMBR1, ARNT, MMAA, PRKCZ, TNFRSF14, PCLO, KCNN3, GLRA2, PRKCI,
CAV2, RND2, SETDB1, IRF6, KCNA4, FDPS, CDH8, SLC25A14, NDUFV1, RGS20, PLEKHB1, LARGE1, GIPC2, ABCE1, SNCB, CAPS, CABIN1, RUVBL1, ERCC6L, RAB28, ARVCF, GPR37, CHRNA5, CALCB, KCND2,
FZD4, TXNDC9, JAG2, C9orf72, RACK1, ACSM2A, NLE1, WNT2B, OXGR1, RBPMS, NPY2R, SLC9A9, TRIO, TRPC7, ACCS, LMO3, CHRM3, POLA1, SULT2B1, ENTPD1, NKD2, CBLN2, GPR35, ABL2, HPCAL1,
OPRD1, PCP4, RGS8, SV2C, TAAR8, RND3, NPFFR2, PNKD, OR3A1, KCNA2, RND1, SETD1A, SP8, DNPEP, TPGS2, HEXA, NKD1, UBA1, DUSP8, ITPR1, HCAR1, FMR1, ID4, DMRTA1, MAP9,
DENR, CNOT1, TMEM245, NPAT, FRAT1, BCR, BLOC1S6, HTR3B, GRIA2, ID2, MIER1, EPRS1, SEMA3C, MMUT, CDK13, SLC8A1, MMD, OPA1, TRIP12, PDLIM5, INSRR, CSTB, CPN1, QRFPR, CDS2,
ADM, LPAR4, ASIC1, KCNK6, FABP3, HOPX, GNAZ, GHRL, WWC1, DBP, NTHL1, CKAP2, NADK, KIRREL3, GPER1, WNT8A, AKR7A3, VSNL1, PTH2R, TRPM5, CAMK1, MAPK14, ATF4, FAM120A, GNB5,
DISC1, AIF1, LATS1, DCC, NRG1, EFHD1, LSS, GDA, DRD5, AASS, ATF3, SRI, OAT, SLC6A15, WDR5, NLGN2, PEA15, PCNA, MAPK8, PDE1C, HSPA4, ATOX1, PPP1R1A, SNCAIP, FGA,
HRC, OMD, APOD, DGKZ, PSMA2, SV2B, PPP1R15A, MSH4, ACD, ACKR5, SUB1, NPAS4, RGS3, H4C2, H4C3, H4C1, SLC7A4, H4C15, H4C6, H4C14, H4C9, H4C11, H4C12, H4C8, H4C4,
H4C5, H4C16, TREM2, H4C13, TMOD1, ATF5, VANGL1, GLP2R, ENTPD3, SLC4A2, RAMP1, PATJ

Gene set: neostriatum
The neostriatum is a compound structure comprised of the putamen and caudate nucleus. In birds, it also includes the high vocal center; it has evolved into a structure nowadays called nidopallium. (BRENDA Tissue and Enzyme Source Ontology, BTO_0000418)
